Organism: Homo sapiens
Source: DisGeNET, all sources
Class: Disease or Syndrome

Score 0.3 or more (7):
- F2 (coagulation factor II, thrombin)
- F3 (coagulation factor III, tissue factor)
- THBD (thrombomodulin)
- PROC (protein C, inactivator of coagulation factors Va and VIIIa)
- SERPINC1 (serpin family C member 1)
- F7 (coagulation factor VII)
- OXT (oxytocin/neurophysin I prepropeptide)

Score 0.1 to 0.3 (25):
SERPINE1, IL6, TFPI, PLAT, FGA, SERPIND1, PROS1, CFH, CFI, CD46, NPM1, NUMA1, PML, PRKAR1A, RARA, STAT3, STAT5B, ZBTB16, BCOR, NLRC4, NABP1, TBL1XR1, FIP1L1, IRF2BP2, HELLPAR

Score below 0.1, mostly text-mined (85):
HMGB1, PC, TNF, F10, COX8A, SLC25A10, MBL2, MPO, OTOR, BTBD8, ALB, ANGPT2, CD34, EGF, F5, IL10, NCAM1, PLG, TLR4, ZFP36, ADAMTS13, SH3BP4, COLEC11, AGRP, ALK,
ANXA5, APOH, BRAF, VPS51, CD14, CEACAM8, COL4A2, CPB2, CRP, MAPK14, EGFR, EPHB2, F2R, F13A1, GPT, HGF, HLA-DOA, HMOX1, IFNG, IL1B, IL7, MB, ATXN3, MMP10, MUC1,
NRAS, PLD1, PRH1, PRH2, MAPK1, MAPK8, MASP1, PTAFR, SDC1, SELL, PMEL, STIL, TAL1, TAT, TEK, VEGFA, VTN, VWF, ARTN, CLDN10, PROCR, CABIN1, SLC17A5, MBL3P, RHOF,
DNAI2, RNF34, IL4I1, FCRL6, ASPG, MIR122, C20orf181, PGR-AS1, RN7SL263P, LINC02605

Disease: Disseminated Intravascular Coagulation
UMLS: C0012739
